Favorable prognostic genes in Lung Adenocarcinoma (validation)
Homo sapiens, Human Protein Atlas

Genes (41):
- ACOXL (acyl-CoA oxidase like): (validated, p 4.57e-4)
- ADRA2A (adrenoceptor alpha 2A): (potential, p 2.96e-4)
- ANKRD12 (ankyrin repeat domain 12): (potential, p 2.01e-5)
- ATOH8 (atonal bHLH transcription factor 8): (potential, p 6.49e-5)
- ATP12A (ATPase H+/K+ transporting non-gastric alpha2 subunit): (potential, p 5.59e-4)
- B3GALT2 (beta-1,3-galactosyltransferase 2): (validated, p 8.30e-4)
- BMP6 (bone morphogenetic protein 6): (potential, p 8.17e-5)
- CRISPLD1 (cysteine rich secretory protein LCCL domain containing 1): (potential, p 5.99e-4)
- ENTPD8 (ectonucleoside triphosphate diphosphohydrolase 8): (potential, p 5.73e-4)
- ERO1B (endoplasmic reticulum oxidoreductase 1 beta): (validated, p 6.11e-4)
- FXYD4 (FXYD domain containing ion transport regulator 4): (potential, p 8.05e-4)
- GPR17 (G protein-coupled receptor 17): (potential, p 7.20e-4)
- H3C6 (H3 clustered histone 6): (potential, p 8.89e-4)
- HSD17B13 (hydroxysteroid 17-beta dehydrogenase 13): (potential, p 1.88e-4)
- ID2 (inhibitor of DNA binding 2): (potential, p 8.88e-4)
- IGHV4-28 (immunoglobulin heavy variable 4-28): (potential, p 1.99e-5)
- IGKV2D-40 (immunoglobulin kappa variable 2D-40): (potential, p 6.53e-4)
- IGKV3-15 (immunoglobulin kappa variable 3-15): (potential, p 9.54e-4)
- IGLV5-48 (immunoglobulin lambda variable 5-48 (non-functional)): (potential, p 9.85e-4)
- IRF4 (interferon regulatory factor 4): (potential, p 1.95e-4)
- JCHAIN (joining chain of multimeric IgA and IgM): (potential, p 2.45e-4)
- KLF15 (KLF transcription factor 15): (validated, p 1.68e-4)
- L3MBTL4 (L3MBTL histone methyl-lysine binding protein 4): (potential, p 2.11e-4)
- LIN7C (lin-7 cell polarity scaffold C): (potential, p 6.67e-4)
- MAPK4 (mitogen-activated protein kinase 4): (potential, p 6.32e-4)
- MGAT3 (beta-1,4-mannosyl-glycoprotein 4-beta-N-acetylglucosaminyltransferase): (potential, p 2.16e-5)
- NAPG (NSF attachment protein gamma): (potential, p 8.49e-4)
- NPY1R (neuropeptide Y receptor Y1): (potential, p 6.37e-4)
- NUGGC (nuclear GTPase, germinal center associated): (potential, p 1.10e-4)
- PAIP2B (poly(A) binding protein interacting protein 2B): (potential, p 4.76e-5)
- PDE8B (phosphodiesterase 8B): (potential, p 8.68e-4)
- PPARGC1A (PPARG coactivator 1 alpha): (potential, p 5.20e-4)
- RXFP1 (relaxin family peptide receptor 1): (potential, p 7.58e-4)
- SDK1 (sidekick cell adhesion molecule 1): (potential, p 5.28e-4)
- SFRP1 (secreted frizzled related protein 1): (potential, p 1.69e-4)
- SLC6A4 (solute carrier family 6 member 4): (potential, p 6.64e-4)
- SVOPL (SVOP like): (potential, p 1.11e-4)
- TMEM163 (transmembrane protein 163): (validated, p 3.62e-4)
- TUBB4A (tubulin beta 4A class IVa): (potential, p 9.68e-4)
- UST (uronyl 2-sulfotransferase): (potential, p 3.42e-4)
- ZNF540 (zinc finger protein 540): (potential, p 4.50e-5)
